microRNA set: MT-ND1
Species: Homo sapiens
Database: miEAA, NPInter mature

microRNAs (7):
hsa-miR-320b, hsa-miR-320c, hsa-miR-455-3p, hsa-miR-652-3p, hsa-miR-744-3p, hsa-miR-760, hsa-miR-877-3p
